Organism: Canis lupus familiaris
Source: Gene Ontology annotations
Aspect: biological process
Evidence codes: IEA electronic annotation

Genes annotated directly (1):
- OAS3 (2'-5'-oligoadenylate synthetase 3): involved in, IEA

GO term: negative regulation of chemokine (C-C motif) ligand 5 production
Any process that stops, prevents, or reduces the frequency, rate, or extent of production of chemokine (C-C motif) ligand 5.
Identifier: GO:0071650
Synonyms: negative regulation of CCL5 production; negative regulation of RANTES production; negative regulation of Regulated upon Activation, Normal T-cell Expressed, and Secreted production
Parent terms: is a negative regulation of chemokine production; is a regulation of chemokine (C-C motif) ligand 5 production
Regulates: negatively regulates chemokine (C-C motif) ligand 5 production
